Gene list: HORMAD2-AS1
Species: Homo sapiens
Database: Enrichr library lncHUB lncRNA Co-Expression
Set type: genes whose expression correlates most with the named gene across public RNA-seq samples
Resource: https://amp.pharm.mssm.edu/lnchub/

Genes (100):
APCS HPR ANG HORMAD2 F12 CFHR5 FUOM CFHR1 APOA5 RTP3 C8A RBP4 F2 ALB TTPA SLC2A2 ABCG5 TLCD4 RIDA ABCB4 UPB1 FMO3 MST1 SLC10A1 KNG1
SERPINA10 DPYS ASGR1 ITIH3 C6 OTC CYP4F2 PROC CYP2C9 CPN2 ITIH1 CYP2C8 ACOT12 DAO F9 ARG1 AGMO ABCG8 TFR2 PFKFB1 MASP2 KLKB1 C8B HJV LEAP2
APOC3 CPB2 HSD17B6 SERPINA4 NR1I3 APOH APOC4-APOC2 F11 APOC1 APOC4 ACSM5 HPX HSD11B1 GCKR SLC38A3 PCK2 CLDN14 PXMP2 CYP8B1 PECR MAT1A SLC38A4 A1BG GLYCTK SERPIND1
SLC13A5 AADAC HGD ANGPTL3 CFHR2 PLGLB1 ADH6 PLG IL27 CCL16 ITIH4 AMBP UGT2B10 C4BPB AQP9 HAO1 PIPOX F13B SARDH SERPINC1 AGXT MLXIPL PON1 CA5A SLC27A5
